small molecule binding
Xenopus laevis, Gene Ontology annotations

Binding to a small molecule, any low molecular weight, monomeric, non-encoded molecule.

Identifier: GO:0036094
Parent terms: is a binding
Child terms with annotated genes: selenium binding (3); oxygen binding (20); vitamin binding (96); ion binding (4051); organic acid binding (59); alcohol binding (11); monosaccharide binding (36); quinone binding (13); quaternary ammonium group binding (8); metal cluster binding (54); heterocyclic compound binding (2153)
Aspect: molecular function
Further genes annotated only to more specific terms: 4188
Evidence codes: IEA electronic annotation

Genes annotated directly: enables, IEA (4):
mettl17.L, obp.S, ptgds.L, ptgds.S
